Organism: Canis lupus familiaris
Source: miRDB v6.0
Method: targets predicted by MirTarget, scored from 50 to 100; a score above 80 is most likely real

Predicted targets, score 80 to 90 (41):
SMARCD1 TVP23A TNS1 HOMER1 SGMS1 CAMK2D SERINC1 REST NAA11 E2F2 SLC46A3 SLC6A6 MAP1B FNDC5 DUSP7 KHDRBS3 CXXC4 SEMA6D GCH1 PAX9 SCG3 DNASE1L3 MYPOP LOC111097775 PIAS2
FLOT1 PMFBP1 CALU APBB2 ZBTB39 GPRC5A RIF1 STK40 CCNT1 CUTC POU2F1 SH2D1B SLC1A2 SH3BP1 SLC2A4 DCBLD2

Predicted targets, score 90 to 100 (13):
TEX11 DCAF17 MPP7 HHIP MOSPD2 RHOBTB1 RIMS3 OXSR1 RSBN1 ZNF512 SH2D1A PAX5 PURA

Transcript models since retired from RefSeq, score 80 or more (97):
XM_857278, XM_005618307, XM_014118985, XM_014117118, XM_005636641, XM_005638382, XM_014116627, XM_005640635, XM_005624269, XM_005618908, XM_014118989, XM_005618310, XM_005628524, XM_014112629, XM_546969, XM_538149, XM_014118694, XM_014110927, XM_014115430, XM_005640636, XM_005624270, XM_014109041, XM_014106886, XM_005618904, XM_005619478,
XM_014114806, XM_014118822, XM_014118991, XM_005622706, XM_014119145, XM_014118984, XM_014110923, XM_538948, XM_014110922, XM_005622837, XM_005637407, XM_005618306, XM_534777, XM_005636640, XM_005622840, XM_005617274, XM_545071, XM_535771, XM_014119548, XM_005622842, XM_014118693, XM_014118988, XM_005618909, XM_005626144, XM_545827,
XM_014120502, XM_005636638, XM_014114230, XM_534537, XM_005618603, XM_014115429, XM_014109731, XM_014118986, XM_005636639, XM_014110924, XM_014110928, XM_014122121, XM_014120860, XM_014108288, XM_005631177, XM_014106885, XM_014112395, XM_005628414, XM_538509, XM_005640637, XM_005627451, XM_849125, XM_005621075, XM_014108140, XM_005618311,
XM_014120522, XM_014120569, XM_014118981, XM_014121520, XM_014118987, XM_005618308, XM_005640629, XM_005621073, XM_014118983, XM_005618309, XM_547537, XM_014122134, XM_014118990, XM_014120501, XM_014115432, XM_014121519, XM_005640634, XM_014120500, XM_005617273, XM_014110926, XM_005628873, XM_014111128

microRNA: cfa-miR-31
